# MIR172

Organism: Arabidopsis thaliana
Source: miEAA, miRBase Family precursor

microRNAs (5):
ath-MIR172a, ath-MIR172b, ath-MIR172c, ath-MIR172d, ath-MIR172e
